Set: TG(20:0/o-18:0/20:2n6)
Species: Homo sapiens
Database: Harmonizome dataset HMDB Metabolites of Enzymes
Link: http://www.hmdb.ca/metabolites/HMDB46244
Set type: metabolite
Association: protein-metabolite associations by manual literature curation
Measurement: association by literature curation

Genes (34):
CPT1B, LIPE, MOGAT2, PNLIPRP2, CPT2, CD36, APOC3, DGAT2, PNPLA4, PLB1, PNLIP, LPL, LIPF, PNPLA3, PNLIPRP1, APOB, MOGAT3, CEL, LIPA, MTTP, P4HB, APOA4, APOA5, LIPG, APOA1,
LIPC, MGLL, DGAT1, CES1, APOE, CPT1A, CETP, SLC27A1, MOGAT1
